Organism: Rattus norvegicus
Source: Rat Genome Database disease ontology annotations
Evidence codes: ISO sequence orthology

Genes annotated directly (1):
- Actb (actin, beta): ISO from OMIM; ISO from ClinVar PMID:25741868

Disease: Becker Nevus Syndrome
Identifier: DOID:9000174
Synonyms: BECKER NEVUS, ISOLATED, SOMATIC, MOSAIC
Parent terms: is a syndrome; is a Nevus; is a Skin Neoplasms
